USP48
Homo sapiens, miEAA, miRTarBase mature

microRNAs (50):
hsa-let-7i-3p, hsa-miR-106a-5p, hsa-miR-106b-5p, hsa-miR-124-3p, hsa-miR-1246, hsa-miR-1290, hsa-miR-1305, hsa-miR-134-5p, hsa-miR-142-5p, hsa-miR-1468-3p, hsa-miR-146a-5p, hsa-miR-146b-5p, hsa-miR-148b-3p, hsa-miR-15a-5p, hsa-miR-15b-5p, hsa-miR-16-5p, hsa-miR-17-5p, hsa-miR-195-5p, hsa-miR-20a-5p, hsa-miR-20b-5p, hsa-miR-3118, hsa-miR-3167, hsa-miR-3609, hsa-miR-374b-3p, hsa-miR-424-5p,
hsa-miR-4524a-5p, hsa-miR-4524b-5p, hsa-miR-4539, hsa-miR-4796-3p, hsa-miR-497-5p, hsa-miR-503-5p, hsa-miR-519d-3p, hsa-miR-526b-3p, hsa-miR-545-3p, hsa-miR-545-5p, hsa-miR-548ah-5p, hsa-miR-548at-5p, hsa-miR-548p, hsa-miR-5590-3p, hsa-miR-561-3p, hsa-miR-580-3p, hsa-miR-589-5p, hsa-miR-646, hsa-miR-6838-5p, hsa-miR-7153-5p, hsa-miR-8063, hsa-miR-876-5p, hsa-miR-892a, hsa-miR-93-5p, hsa-miR-943
